GO term: fatty acid metabolic process
Species: Candidozyma auris
Database: Gene Ontology annotations
Description: The chemical reactions and pathways involving fatty acids, aliphatic monocarboxylic acids liberated from naturally occurring fats and oils by hydrolysis.
Identifier: GO:0006631
Synonyms: fatty acid metabolism
Parent terms: is a lipid metabolic process; is a monocarboxylic acid metabolic process
Child terms with annotated genes: long-chain fatty acid metabolic process (1); fatty acid biosynthetic process (23); fatty acid catabolic process (6); lipoate metabolic process (3); fatty acid oxidation (5); unsaturated fatty acid metabolic process (1)
Aspect: biological process
Evidence codes: IEA electronic annotation

Genes annotated directly (3):
- B9J08_001741: acts upstream of or within, IEA
- B9J08_001740: acts upstream of or within, IEA
- B9J08_003628: acts upstream of or within, IEA

Further genes annotated to more specific terms (27):
B9J08_000949 B9J08_001018 B9J08_001296 B9J08_001422 B9J08_001821 B9J08_002264 B9J08_002420 B9J08_002798 B9J08_003625 B9J08_005527 CJI97_000367 CJI97_000624 CJI97_000788 CJI97_001038 CJI97_001182 CJI97_001309 CJI97_001807 CJI97_001964 CJI97_002081 CJI97_002401 CJI97_002402 CJI97_002420 CJI97_002482 CJI97_003698 CJI97_003701
CJI97_003811 CJI97_005608
